Relations of Homo sapiens PEX13 in curated interaction databases, through Pathway Commons

PEX13 interacts with ACBD5 (BioGRID) [PMID 34079125]; ADAM10 (IntAct) [PMID 25036101]; AGPS (BioGRID) [PMID 34079125]; AKAP1 (BioGRID) [PMID 34079125]; ARHGEF39 (BioGRID) [PMID 33961781]; ATP5PF (BioGRID) [PMID 33961781]; BTN3A2 (IntAct/BioGRID) [PMID 26186194, 28514442, 33961781]; C3AR1 (IntAct/BioGRID) [PMID 28514442, 33961781]; CEP19 (IntAct/BioGRID) [PMID 32296183]; CFTR (IntAct) [PMID 36012204]; ESR2 (BioGRID) [PMID 29509190]; GRB2 (IntAct) [PMID 17474147]; HNF1A (BIND) [PMID 14988562]; HNF4A (BIND) [PMID 14988562]; IFNGR2 (BioGRID) [PMID 33961781]; LPAR1 (IntAct/BioGRID) [PMID 28514442, 33961781]; OCIAD1 (BioGRID) [PMID 32877691]; PEX14 (BIND/IntAct/BioGRID) [PMID 11865044, 12096124, 21525035]; PEX19 (BIND/IntAct/BioGRID/HPRD) [PMID 10704444, 11390669, 12096124, 20531392]; PEX3 (BioGRID) [PMID 34079125]; PEX5 (BioGRID/HPRD) [PMID 8858165, 11865044, 22002062, 30375424, 30378028]; PEX7 (IntAct/BioGRID) [PMID 11865044, 26186194, 28514442, 33961781]; PLEKHA4 (BioGRID) [PMID 31091453]; PRRG4 (IntAct/BioGRID) [PMID 23873930]; PXMP2 (BioGRID) [PMID 34079125].
PEX13 interacts with RAB7A (BioGRID) [PMID 34432599]; RNF4 (BioGRID) [PMID 29180619]; SPRR2A (BioGRID) [PMID 18155796]; TNFSF18 (BioGRID) [PMID 33961781]; TRAF1 (IntAct/BioGRID) [PMID 28514442, 33961781].